PEFICITINIB
Homo sapiens, Probes & Drugs

Targets (4):
- JAK3 (Janus kinase 3): inhibitor; cellular pActivity 9.15
- JAK2 (Janus kinase 2): inhibitor; biochemical pActivity 8.3; cellular pActivity 8.3
- JAK1 (Janus kinase 1): inhibitor; biochemical pActivity 8.4; cellular pActivity 8.41
- TYK2 (tyrosine kinase 2): inhibitor; biochemical pActivity 8.3; cellular pActivity 8.32
